the extracellular signal-regulated Raf/Mek/Erk signaling pathway
Rattus norvegicus, Rat Genome Database Pathway Ontology annotations

The Raf/Mek/Erk signaling pathway - a Ras activated protein kinase cascade - regulates diverse processes such as cell growth, proliferation and differentiation, in response to cytokines, hormones, growth factors.

Identifier: PW:0000102
Parent terms: is a mitogen activated protein kinase signaling pathway
Child terms with annotated genes: altered extracellular signal-regulated Raf/Mek/Erk signaling pathway (4)
Evidence codes: IDA direct assay; IEP expression pattern; IMP mutant phenotype; ISO sequence orthology; ISS sequence or structural similarity; NAS non-traceable author statement; TAS traceable author statement

Genes annotated directly (31):
- Araf (A-Raf proto-oncogene, serine/threonine kinase): ISO PMID:22177953
- Braf (B-Raf proto-oncogene, serine/threonine kinase): IMP PMID:16508002; IMP PMID:17310240; ISO PMID:22177953
- Dusp6 (dual specificity phosphatase 6): ISO PMID:17208316
- Gper1 (G protein-coupled estrogen receptor 1): IMP PMID:20445128
- Hras (HRas proto-oncogene, GTPase): ISO PMID:22177953
- Kras (KRAS proto-oncogene, GTPase): IDA PMID:12388314; ISO PMID:22177953
- Ksr1 (kinase suppressor of ras 1): ISO PMID:17726577; ISO PMID:22177953
- Ksr2 (kinase suppressor of ras 2): ISO PMID:22177953
- Map2k1 (mitogen activated protein kinase kinase 1): IMP PMID:17310240; TAS PMID:9779826
- Map2k2 (mitogen activated protein kinase kinase 2): IMP PMID:17310240; NAS PMID:8462694
- Map3k1 (mitogen-activated protein kinase kinase kinase 1): ISO PMID:9305638; ISS PMID:12835716
- Map3k2 (mitogen activated protein kinase kinase kinase 2): NAS PMID:11359865
- Mapk1 (mitogen activated protein kinase 1): IDA PMID:12097495; IMP PMID:16955078; IMP PMID:17310240
- Mapk3 (mitogen activated protein kinase 3): IDA PMID:12097495; IMP PMID:16955078; IMP PMID:17310240; 1 more
- Mknk1 (MAPK interacting serine/threonine kinase 1): IMP PMID:16955078; ISO PMID:16421520
- Mknk2 (MAPK interacting serine/threonine kinase 2): ISO PMID:16421520
- Nras (NRAS proto-oncogene, GTPase): ISO PMID:22177953
- Pebp1 (phosphatidylethanolamine binding protein 1): IMP PMID:10490027; TAS PMID:17126425
- Prkcd (protein kinase C, delta): IMP PMID:12790799
- Ptk2b (protein tyrosine kinase 2 beta): IMP PMID:15096502
- Raf1 (Raf-1 proto-oncogene, serine/threonine kinase): IMP PMID:16508002; IMP PMID:17310240; TAS PMID:9779826; 1 more
- Rps6ka1 (ribosomal protein S6 kinase A1): ISO PMID:16421520
- Rps6ka2 (ribosomal protein S6 kinase A2): ISO PMID:16421520
- Rps6ka3 (ribosomal protein S6 kinase A3): ISO PMID:16421520
- Rps6ka4 (ribosomal protein S6 kinase A4): ISO PMID:16421520
- Rps6ka5 (ribosomal protein S6 kinase A5): ISO PMID:16421520
- Rps6ka6 (ribosomal protein S6 kinase A6): ISO PMID:16421520
- S1pr1 (sphingosine-1-phosphate receptor 1): IMP PMID:14711826
- Shc1 (SHC adaptor protein 1): IEP PMID:16699171
- Smad1 (SMAD family member 1): IMP PMID:16427075
- Tsc2 (TSC complex subunit 2): ISO PMID:15150271
